# embryonic/larval hypodermal muscle cell

Organism: Drosophila melanogaster
Source: FlyBase phenotype annotations (phenotypic class, or the anatomical structure affected)

Any muscle cell (FBbt:00005074) that is part of some embryonic/larval hypodermal muscle (FBbt:00058298).

Genes whose perturbation gives this phenotype (25):
- ari-1 (ariadne 1): ari-1<T-GT15> (third instar larval stage) PMID:29689197; ari-1<B> (third instar larval stage) PMID:29689197; ari-1<A> (third instar larval stage) PMID:29689197; 1 more
- cher (cheerio): cher<Q1042X> (embryonic stage) PMID:28894005
- Dyb (Dystrobrevin): Dyb<11> (third instar larval stage) PMID:30904609
- ens (ensconsin): ens<swo> (third instar larval stage) PMID:24492984
- futsch (futsch): futsch<N94> (third instar larval stage) PMID:25451193
- iav (inactive): iav<hypoB-1> (third instar larval stage) PMID:25451193
- koi (klaroid): koi<CB04483> (third instar larval stage) PMID:29689197
- Lam (Lamin): Lam<K2> (larval stage) PMID:38261271
- LanB1 (LanB1): LanB1<S0473> PMID:24935095; LanB1<S1522> PMID:24935095; LanB1<S0464> PMID:24935095; 2 more
- mid (midline): mid<1> PMID:25614583; mid<los1> PMID:25614583
- Mitofilin (mitofilin): Mitofilin<LL02849> (third instar larval stage) PMID:29456190; Mitofilin<LL02849> (third instar larval stage) PMID:28904209
- Mlp84B (Muscle LIM protein at 84B): Mlp84B<GFP,Tag:NLS(SV40-largeT)> (larval stage) PMID:23606669
- Msp300 (Muscle-specific protein 300 kDa): Msp300<ΔKASH> (third instar larval stage) PMID:29689197; Msp300<ΔKASH> (third instar larval stage) PMID:24492984; Msp300<3prime> (third instar larval stage) PMID:29689197
- Nuak (Nuak family kinase): Nuak<17289> (larval stage) PMID:32320396
- park (parkin): park<25> (third instar larval stage) PMID:29456190
- PIG-B (Phosphatidylinositol glycan anchor biosynthesis class B): PIG-B<13> (larval stage) PMID:38261271; PIG-B<CRP5> (larval stage) PMID:38261271
- Pink1 (PTEN-induced putative kinase 1): Pink1<B9> (third instar larval stage) PMID:29456190; Pink1<5> (third instar larval stage) PMID:29456190
- RyR (Ryanodine receptor): RyR<16> (third instar larval stage) PMID:25451193
- SERCA (Sarco/endoplasmic reticulum Ca(2+)-ATPase): SERCA<Kum170> (third instar larval stage) PMID:25451193
- Sod1 (Superoxide dismutase 1): Sod1<n1> (larval stage) PMID:34027314
- Svip (small VCP interacting protein): Svip<KO> (third instar larval stage) PMID:33479240
- Syp (Syncrip): Syp<e00286> (third instar larval stage) PMID:25171822
- TER94 (Transitional endoplasmic reticulum 94): TER94<R152C.sfGFP> (larval stage) PMID:34160014; TER94<P134L.sfGFP> (larval stage) PMID:34160014; TER94<T259A.sfGFP> (larval stage) PMID:34160014; 6 more
- Ubc10 (Ubiquitin conjugating enzyme 10): Ubc10<NP2336> (third instar larval stage) PMID:29689197
- wts (warts): wts<x1> (embryonic stage) PMID:26592338

Further genes annotated to more specific terms (137):
sxc, SH3PX1, flw, lola, klar, da, vg, tn, vnd, eve, robo1, spdo, Sdc, byn, polo, ths, Akt, myo, Pen, cora, Chro, tub, org-1, kon, Git,
bsd, ap, mib2, Smn, Sec5, WASp, Amph, mir-92b, dnt, Cdk1, twi, esg, wb, wg, fon, if, mbc, Fas3, sd, tok, Fmr1, ksr, Cln7, dos, cdm,
Ras85D, slou, sli, Antp, ab, HLH54F, Nlg2, Grip, mTor, rictor, aop, tin, kuk, foi, Sol1, aos, vn, sns, Pex5, Msp, l(2)efl, htl, Tig, pyr, zip,
LanA, beta4GalNAcTA, Pkg21D, bocks, lqf, mys, Dr, csw, tey, Vrp1, Pak, shakB, pon, DAAM, Gel, mspo, Sin3A, Dad, lms, eya, sing, Khc, Mon1, mas, stau,
spi, dpp, kn, Ubx, tum, KaiR1D, rho, Nos, hoip, insc, nau, Wnt5, C3G, east, pros, mir-8, pnt, Mef2, ReepA, drl, N, Stacl, unc-13, lmd, numb,
cpx, Delta, Raf, Whamy, ed, mir-1, Six4, tup, Poxm, l(3)neo38, blow, Egfr

Identifier: FBbt:00000465
Synonyms: embryonic/larval body wall muscle cell; larval hypodermal muscle cell
Parent terms: is a larval somatic muscle cell; part of embryonic/larval hypodermal muscle
Child terms with annotated genes: oblique muscle cell (46); transverse muscle cell (54); larval acute muscle cell (54); intersegmental muscle cell (9); longitudinal muscle cell (70); hypodermal muscle cell of prothorax (4); hypodermal muscle cell of mesothorax (9); hypodermal muscle cell of metathorax (9); hypodermal muscle cell of larval abdomen (103); larval internal muscle cell (106); larval external muscle cell (69)
